Transcription factor: TCF20 (transcription factor 20)
Species: Homo sapiens
Database: ChEA3 tissue library, circulatory
Content: genes co-expressed with the factor in samples of this tissue

Co-expressed genes (300):
MTMR4, CHD6, HUWE1, ZBED6, AL109923.1, TRIP12, CHD8, USP9X, TP53BP1, RBSN, AC096949.1, DHX8, USP24, HECTD1, UBR5, TRIM17, SRMP2, AGO1, RP11-532F6.2, RNF169, ARFGEF2, ZFYVE9, KDM5A, NIN, AQR,
ANKRD27, BIRC6, CYP4A22, TAS2R3, PPP6R3, SMG1P6, PIK3R4, RP11-192M23.1, RP11-162A12.3, GNL3L, KLHL11, MDN1, REC114, HERC1, CHRNB2, MTMR3, ZSCAN20, RP11-100G15.12, PANK2, CDYL, CTD-2375G15.1, TRIO, CTD-2547E10.6, ECPAS, RPS3P2,
EIF4B, INVS, ZNF805, DIP2B, PRKDC, NBAS, FSBP, NEK4, SPTBN1, MAP3K4, MACF1, NSD1, ATP1B1P1, NSFP1, CEP295, USP32, PMS2P3, KDM3B, GAPDHP55, ZNF227, ZZZ3, STAG1, ZSCAN29, DIDO1, RP11-635N19.2,
ANAPC1, AMBRA1, ZNF221, KRT18P31, DNAJC13, MTOR, CLTC, SSXP10, RP11-792A8.3, ANKRD28, MIB1, USP17L7, RP11-1070B7.3, DPRXP1, ICE1, RBM15, SMCR8, GIGYF2, MED23, ERCC6L2, RP11-177N22.2, RBM12, LRBA, PRR14L, BMS1P4,
DYNC1H1, FTH1P24, IFT172, H1-4, ZZEF1, RAD51AP1P1, ZFP30, RP11-723O4.6, PLEKHG6, AC092835.2, CNOT1, ZNF236, SETX, BCAT1, SLC2A3P4, ZBTB32, NRSN1, RP11-745A24.1, MTND1P9, RANBP2, MSH6, POGLUT2P1, ATR, PPP1R26P1, FAT4,
TBC1D14, AHNAK, LMTK2, NUP133, SLC2A3P1, BLTP2, H2AC21, GHRL, FBXO38, TAS2R31, GCNT1P3, RP11-767L7.1, ZNF460, ZNF839, SETDB1, TYRO3P, AC006355.3, H2BC15, GAPVD1, ANO6, RP11-274B21.1, AHCTF1, PLCG2, RP11-673D15.8, TNRC18P1,
CDK13, RP11-479F13.1, RP4-620E11.4, NUP98, FBXW4P1, ZFYVE26, RP11-430C7.2, GOLGA3, H2AC8, IQGAP1, SEC22C, SOCS6, ZKSCAN5, HEATR5B, H4C5, H1-2, H1-5, RPEP1, DPYSL2, TPRKBP2, WDFY3, DENND4C, DCUN1D3, ZNF148, PRH2,
SPECC1L, RP5-1041C10.3, RP11-506H20.2, LDHAL6B, TAF1, ARFGEF1, RP11-603K19.1, ACP4, RP11-445J14.1, RGPD8, TRAPPC11, ALMS1, RAB11FIP1P1, CPD, TRAPPC10, TPR, RP11-82O19.2, DOCK1, CRNKL1, APELA, CEP192, ZDBF2, UBR2, RP11-98J23.1, ACACA,
GPR21, SBNO1, INTS4, ZNF845, KRT8P39, AFG2A, ZXDA, PHF3, PARD3, AP004290.1, H2BC21, CDCA4P4, RP11-174F8.1, FOCAD, AC004945.1, FAM185A, BTAF1, RPL13P4, YPEL4, SPAM1, AP004289.2, CLPB, TNKS, UBE2CP1, TRAPPC8,
GTF3C1, RP11-46A10.6, H2BC18, RP11-677M14.6, ENO1P4, ZNF518B, TEP1, RLIM, AGTPBP1, BLTP1, AC093724.2, H3C12, RP11-5N19.3, ACOX1, TAS2R50, AC069368.3, KNOP1P2, H2AC15, RPS20P15, EIF2S3, DDB1, RP11-15J10.9, H4C16, RP11-451H23.1, DHX40,
TRPM5, MTND4P15, GALK2, GAB2, H2AC6, SLC25A39P1, DMXL1, RP11-211A18.2, APLF, UTP20, RP11-956A19.1, LTN1, LIG3, RALGAPA1P1, AGKP1, CAND1, RP3-522J7.5, SMG1P5, BNIP3P42, CTD-2522E6.4, RP11-460G11.2, ADAMTS6, ZNF510, ZFP62, H2BC7,
CYFIP1, RP11-390P2.2, RP11-47F1.1, SLC25A14P1, DCAF1, ATP11C, LRP6, TAS2R46, ALS2, TCP11L2, DDX18P5, ZGRF1, AC007279.2, GAPDHP42, NUP210L, ARHGAP12, STMN4, INPP4A, CLASP1, NDUFA9P1, SF3B3, H2BC17, CPLANE1, RP11-631M21.7, H2BC8
